Organism: Homo sapiens
Source: KEA3, STRING library
Content: functional partners from STRING

Associated proteins (1920):
A1BG-AS1, AAK1, ACTA1, ACTA2, ACTB, ACTC1, ACTG1, ACTG2, ACTN2, ADCK2, ADCY1, ADCY10, ADCY2, ADCY3, ADCY4, ADCY5, ADCY6, ADCY7, ADCY8, ADCY9, ADGRA1, ADGRA2, ADGRA3, ADGRB3, ADGRD1,
ADGRF3, AEBP2, AFG2A, AGL, AGR2, AKT1, AKT2, AKT3, ALDH18A1, AMBRA1, AMOT, AMOTL1, AMOTL2, ANGEL1, ANGEL2, ANKEF1, ANKIB1, ANKRD50, AP3D1, AR, ARC, ARF1, ARF3, ARF4, ARF5,
ARF6, ARHGAP10, ARHGAP26, ARHGAP42, ARHGAP45, ARHGEF37, ARHGEF38, ARHGEF4, ARHGEF9, ARID4B, ARL1, ARL10, ARL11, ARL13B, ARL14, ARL15, ARL16, ARL17A, ARL17B, ARL3, ARL4A, ARL4C, ARL4D, ARL5A, ARL5B,
ARL5C, ARL6, ARL8A, ARL8B, ARL9, ARPP19, ASPM, ASPN, ATMIN, ATP5F1B, ATP5F1C, ATP5PB, ATP6V1G2, ATR, AURKA, AURKB, AURKC, BACE1, BCAT1, BCKDK, BCL11A, BCL11B, BCL6, BCL6B, BECN1,
BGN, BHLHE40, BHLHE41, BLK, BOLA2, BOLA2B, BRWD1, BRWD3, BTBD17, BTBD7, BTG3, BUB1B, BUB1B-PAK6, BUB3, C2CD4C, C9orf72, C9orf78, CAB39, CAB39L, CALM1, CAMK1, CAMK1D, CAMK1G, CAMK2A, CAMK2G,
CAPN1, CAPZB, CCDC181, CCDC66, CCDC85A, CCDC88A, CCNA1, CCNA2, CCNB1, CCNB2, CCNB3, CCND2, CCND3, CCNE1, CCNE2, CCNF, CCNG1, CCNG2, CCNI, CCNI2, CCNJL, CCNO, CCNP, CCP110, CCT3,
CCT7, CDC14A, CDC14B, CDC20, CDC20B, CDC25A, CDC42, CDC7, CDK1, CDK10, CDK14, CDK15, CDK16, CDK17, CDK18, CDK19, CDK2, CDK3, CDK4, CDK6, CDK7, CDK8, CDKN3, CDYL, CEP131,
CEP192, CFAP44, CFH, CHAD, CHADL, CHEK1, CHN1, CHN2, CILK1, CKMT2, CLK1, CLK2, CLK3, CLK4, CLU, CLUL1, CNBD2, CNOT2, CNOT3, CNOT6, CNOT6L, CNOT7, CNOT8, CNOT9, CNPPD1,
CNTNAP3, COL21A1, COP1, COPS7A, CORO6, CPLANE2, CPN2, CRIP1, CSDC2, CSK, CSNK1A1L, CSNK1E, CSNK2A2, CSRP1, CTCF, CTCFL, CTDP1, CUL4B, CUL7, CYLD, DAAM1, DCAF5, DCHS1, DCN, DCTN3,
DDX43, DDX51, DDX53, DHX32, DIRAS1, DIRAS2, DIRAS3, DIS3, DIS3L, DIS3L2, DISP3, DMBX1, DMWD, DNAH5, DNAI4, DNAJA2, DNAJC27, DNAJC6, DNMBP, DOCK6, DOCK7, DOCK8, DRC5, DST, DUSP1,
DUSP10, DUSP12, DUSP13B, DUSP14, DUSP15, DUSP16, DUSP18, DUSP19, DUSP2, DUSP21, DUSP22, DUSP23, DUSP26, DUSP28, DUSP29, DUSP3, DUSP4, DUSP5, DUSP6, DUSP7, DUSP8, DUSP9, DYNC2I2, DYRK1A, DYRK1B,
DYRK2, DYRK3, DYRK4, E4F1, ECM2, EDNRB, EED, EGR1, EGR2, EGR3, EGR4, EIF2AK1, EIF2S1, EIF3B, EIF4A3, EIF4G3, ELF1, ELF4, ELF5, ELFN2, ELP3, EML1, EML2, EML3, EML4,
EML5, EML6, ENO1, ENO2, ENO3, ENSA, ENTPD6, EPB41L3, EPHA2, EPM2A, EPYC, ERAS, ERBIN, ERC1, ERGIC2, ESPL1, EXOC8, EXT1, EXTL1, EZH1, EZH2, F13B, FAM149A, FARP2, FAT4,
FCHO1, FCHO2, FEZF1, FEZF2, FGFR1OP2, FHDC1, FIZ1, FKBP10, FKBP11, FKBP14, FKBP15, FKBP1A, FKBP1B, FKBP1C, FKBP2, FKBP3, FKBP4, FKBP5, FKBP6, FKBP7, FKBP8, FKBP9, FLNA, FLRT3, FMN1,
FMNL1, FMNL2, FMOD, FNIP2, FOXC1, FOXC2, FOXD1, FOXD2, FOXD3, FOXD4, FOXD4L1, FOXD4L3, FOXD4L4, FOXD4L5, FOXD4L6, FOXE1, FOXE3, FOXF1, FOXF2, FOXG1, FOXH1, FOXI1, FOXI2, FOXI3, FOXJ1,
FOXJ2, FOXJ3, FOXK1, FOXK2, FOXL1, FOXL2, FOXM1, FOXN1, FOXN2, FOXN3, FOXN4, FOXO1, FOXO3, FOXO4, FOXO6, FOXP1, FOXP2, FOXP4, FOXQ1, FOXR1, FOXR2, FOXS1, FRK, FRY, FRYL,
FUBP1, FUT1, FYN, FZR1, GAK, GAN, GAS7, GEM, GFI1, GFI1B, GINS1, GLI1, GLI2, GLI3, GLI4, GLIPR2, GLIS1, GLIS2, GLIS3, GLO1, GLUL, GMFG, GNB1L, GOSR1, GP1BA,
GP1BB, GP5, GP9, GPD1, GPD1L, GPN2, GPR55, GPT, GPT2, GRID1, GRTP1, GRWD1, GSE1, GSK3A, GSK3B, GTF3A, GTPBP10, GUCY1A1, GUCY1A2, GUCY1B1, GUCY2C, GUCY2D, GUCY2F, GZF1, H1-0,
H1-1, H1-10, H1-2, H1-3, H1-4, H1-5, H1-6, H1-8, H2AC20, HACD1, HAPLN3, HAS1, HAS2, HAS3, HCK, HELZ2, HEMGN, HERC5, HEY1, HIC1, HIC2, HIPK1, HIPK2, HIPK3, HIPK4,
HIVEP1, HIVEP2, HIVEP3, HNRNPAB, HP1BP3, HRAS, HSD17B12, HSF1, HSF2, HSF4, HSFX1, HSFX2, HSP90AA1, HSP90AB1, HSP90B1, HSPD1, HUNK, IER3, IFI16, IFNA4, IFT122, IFT80, IGBP1, IGF1, IGF1R,
IGFALS, IGIP, IGSF10, IKBKE, IKZF1, IKZF2, IKZF3, IKZF4, IKZF5, INTS6, IP6K1, IP6K2, IP6K3, IPMK, IPO5, IQCB1, IQGAP1, IQGAP2, IQGAP3, IRAG2, IRAK4, ISG15, ISLR, ISLR2, ITCH,
ITIH2, ITPR2, JARID2, KAT5, KCNS3, KCTD20, KDM4A, KDM4B, KDM4C, KDM4D, KDM4E, KDM5A, KDM5C, KERA, KIAA1586, KIF11, KIF1C, KLF1, KLF10, KLF11, KLF12, KLF13, KLF14, KLF15, KLF16,
KLF17, KLF2, KLF3, KLF4, KLF5, KLF6, KLF7, KLF8, KLF9, KLHL24, KLHL27, KLHL29, KLHL42, KRABD1, KRABD4, KRABD5, KRAS, KSR1, KY, LARP1, LARS2, LATS1, LATS2, LCK, LGALS4,
LGI2, LGR4, LGR5, LGR6, LGSN, LIMA1, LIMD1, LINGO1, LINGO2, LINGO3, LINGO4, LPGAT1, LRCH1, LRCH4, LRFN1, LRFN2, LRFN3, LRFN4, LRFN5, LRG1, LRIG3, LRIT1, LRIT2, LRIT3, LRR1,
LRRC1, LRRC10, LRRC10B, LRRC15, LRRC17, LRRC18, LRRC19, LRRC2, LRRC24, LRRC26, LRRC27, LRRC28, LRRC30, LRRC32, LRRC37A, LRRC37A2, LRRC37A3, LRRC38, LRRC39, LRRC4, LRRC4B, LRRC4C, LRRC52, LRRC53, LRRC55,
LRRC57, LRRC58, LRRC63, LRRC66, LRRC69, LRRC7, LRRC70, LRRC8A, LRRC8B, LRRC8C, LRRC8D, LRRC8E, LRRD1, LRRIQ4, LRRK1, LRRK2, LRRN1, LRRN2, LRRN3, LRRN4, LRRTM1, LRRTM2, LRRTM3, LRRTM4, LRSAM1,
LRTM1, LRTM2, LRWD1, LSM4, LUM, LYN, MAD2L2, MAF1, MAGOH, MAP2K1, MAP2K2, MAP2K3, MAP2K4, MAP2K5, MAP2K6, MAP3K1, MAP3K12, MAP3K14, MAP3K19, MAP3K2, MAP3K3, MAP3K8, MAP4K2, MAPK1, MAPK10,
MAPK11, MAPK12, MAPK13, MAPK14, MAPK15, MAPK3, MAPK8, MAPK9, MAPKAP1, MAPKAPK3, MARCHF4, MARVELD2, MAZ, MECOM, MED12L, MED21, MEF2B, MELK, MFHAS1, MICAL1, MICAL2, MICAL3, MICALL2, MLC1, MLEC,
MOB1A, MOB1B, MOB2, MOB3A, MOB3B, MOB3C, MOB4, MOS, MPP1, MRAS, MRI1, MRPS18A, MRPS31, MSGN1, MTCH1, MTF1, MTF2, MTG2, MTOR, MXRA5, MYBBP1A, MYC, MYD88, MYH1, MYH10,
MYH11, MYH13, MYH14, MYH15, MYH2, MYH3, MYH4, MYH6, MYH7, MYH7B, MYH8, MYH9, MYLK4, MYNN, MYO10, MYO15A, MYO16, MYO18A, MYO18B, MYO19, MYO1A, MYO1B, MYO1C, MYO1D, MYO1E,
MYO1F, MYO1G, MYO1H, MYO3A, MYO3B, MYO5A, MYO5B, MYO5C, MYO6, MYO7A, MYO7B, MYO9A, MYO9B, MYOM2, MYPN, MYSM1, MZF1, NACA, NACA2, NACC1, NACC2, NDUFS2, NEDD9, NEK3, NEK6,
NELL2, NFYB, NIM1K, NKRF, NMRAL1, NOCT, NOTCH1, NPHP4, NPR1, NPR2, NPR3, NRAS, NRDC, NRROS, NTNG2, NUP62, NUP62CL, NWD1, NWD2, OGN, OMD, OMG, OPHN1, OPTC, OSR1,
OSR2, OXR1, OXSR1, PAK1, PAK2, PAK3, PAK4, PAK5, PARD3, PARD3B, PASK, PATZ1, PCBP2, PCCB, PCDHB8, PDE12, PDE6A, PDE6B, PDIK1L, PDYN, PEG3, PGAP1, PGBD1, PGBD2, PHACTR2,
PHF19, PHIP, PHLPP1, PHLPP2, PI4KA, PI4KB, PIAS1, PIAS2, PIAS3, PIAS4, PIDD1, PIK3C2A, PIK3C2B, PIK3C2G, PIK3C3, PIK3CA, PIK3CB, PIK3CD, PIK3CG, PIK3R4, PIM1, PIM2, PIM3, PINK1, PKIG,
PLAG1, PLAGL1, PLAGL2, PLEKHG5, PLEKHH3, PLK1, PLK2, PLK3, PLK4, PLK5, PM20D1, PMEL, PMF1, PMF1-BGLAP, PNCK, PNKD, PNPLA6, PNPLA7, PODN, PODNL1, POFUT3, POGZ, POSTN, POTEE, POTEF,
POTEI, POTEJ, PPAT, PPEF1, PPEF2, PPM1B, PPP1CA, PPP1CB, PPP1CC, PPP1R18, PPP2CA, PPP2CB, PPP2R2A, PPP2R2B, PPP2R2C, PPP2R2D, PPP3CA, PPP3CB, PPP3CC, PPP4C, PPP4R2, PPP5C, PPP5D1P, PPP6C, PRDM10,
PRDM13, PRDM14, PRDM15, PRDM16, PRDM4, PRDM5, PRDM6, PRDM8, PRDM9, PRELP, PREX1, PREX2, PRKAA1, PRKAA2, PRKAB2, PRKACA, PRKACB, PRKACG, PRKAG1, PRKAG2, PRKAG3, PRKAR1A, PRKAR1B, PRKAR2A, PRKAR2B,
PRKDC, PRKG1, PRKG2, PRKX, PRMT5, PRP4K, PRPF31, PSTPIP1, PSTPIP2, PTCHD3, PTDSS1, PTEN, PTK6, PTK7, PTPA, PTPDC1, PUM1, PUM2, PUM3, PXDN, PXT1, RAB11A, RAB11B, RAB12, RAB13,
RAB14, RAB25, RAB2A, RAB2B, RAB36, RAB37, RAB39A, RAB39B, RAB3IP, RAB42, RAB4A, RAB4B, RAB8A, RABL2A, RABL2B, RAC1, RAC2, RAC3, RAD50, RADIL, RALA, RALB, RALGPS1, RALGPS2, RALY,
RAP1A, RAP1B, RAP1GDS1, RAP2A, RAP2B, RAP2C, RAPGEF1, RASD1, RASD2, RASGEF1B, RASGRF1, RASGRF2, RASGRP1, RASGRP2, RASGRP3, RASGRP4, RASIP1, RASL10A, RASL10B, RASL11A, RASL11B, RASL12, RASSF1, RASSF2, RASSF5,
RASSF6, RASSF8, RBAK, RBBP4, RBBP8, RBM24, RBM43, RBPMS, RBPMS2, RD3, RD3L, REM1, REM2, REPIN1, RERG, RERGL, REST, RFLNA, RHEB, RHEBL1, RHOA, RHOB, RHOBTB1, RHOBTB2, RHOBTB3,
RHOC, RHOD, RHOF, RHOG, RHOH, RHOJ, RHOQ, RHOT1, RHOT2, RHOU, RHOV, RICTOR, RIOK1, RIPOR2, RIT1, RIT2, RLF, RNASEL, RND1, RND2, RND3, RNF11, RNF111, RNF157, RNF20,
RNF26, RNF40, RNF8, RPF1, RPL15, RPL27, RPS13, RPS6KB1, RPS6KB2, RPTOR, RRAD, RRAS, RRAS2, RREB1, RTCB, RTL8A, RTN4R, RTN4RL1, RTN4RL2, RXFP1, RXFP2, RXRA, RYK, S100A10, S100A3,
S100A6, S100B, S100P, SAMD4A, SAR1B, SAT1, SAT2, SATL1, SAV1, SCAND1, SCAND3, SCAP, SCGB2B2, SCRIB, SCYL1, SEMA3A, SEMA3C, SEMA3F, SEMA4F, SEMA5A, SEMA5B, SEMA6A, SEMA6C, SEMA6D, SEPTIN1,
SEPTIN10, SEPTIN11, SEPTIN12, SEPTIN14, SEPTIN2, SEPTIN3, SEPTIN4, SEPTIN5, SEPTIN6, SEPTIN7, SEPTIN8, SEPTIN9, SERINC1, SF3A3, SGIP1, SGK1, SGK2, SGK3, SGO1, SH3PXD2A, SH3PXD2B, SHOC2, SKIL, SLC13A5, SLC16A5,
SLC23A2, SLC25A21, SLC25A4, SLC2A10, SLC2A12, SLC2A13, SLC2A6, SLC2A8, SLC30A1, SLC30A10, SLC35A3, SLC37A4, SLC9A8, SLITRK1, SLITRK3, SLMAP, SMARCA2, SMARCA4, SMARCC1, SMARCC2, SMC5, SMG1, SMURF1, SNRPB2, SNX25,
SOCS2, SOD2, SOS1, SOS2, SOX12, SP1, SP2, SP3, SP4, SP5, SP6, SP7, SP8, SP9, SPAG4, SPATA13, SPTBN1, SRC, SRF, SRGAP1, SRGAP2, SRGAP2B, SRGAP2C, SRGAP3, SRPK2,
SRRM2, SRSF3, SRSF7, SSH1, SSH2, SSH3, SSPN, STK10, STK11, STK17B, STK24, STK25, STK26, STK3, STK32A, STK32B, STK32C, STK35, STK39, STK4, STK40, STKLD1, STRADA, STRADB, STRIP2,
STRN, STX11, STX19, STX1A, STX1B, STX2, STX3, STX4, STYX, STYXL1, STYXL2, SUN5, SUSD1, SYNJ1, TADA2A, TAF5, TAF5L, TAF7, TAF7L, TAX1BP1, TBC1D2, TBC1D2B, TBC1D30, TBC1D31, TBCK,
TBL1X, TBL1XR1, TBL2, TEAD1, TEAD2, TEAD3, TEAD4, TEFM, TEN1-CDK3, TEP1, TERF2, TEX2, TFAP2E, TGFBI, THAP1, TIAM1, TIAM2, TLK1, TM7SF3, TMEM250, TMEM63C, TNFAIP3, TNPO1, TNPO2, TNS1,
TNS2, TNS3, TNS4, TOP2B, TOR3A, TP53RK, TPBG, TPBGL, TPM1, TPM2, TPM3, TPM4, TPTE, TPTE2, TRA2B, TRAF3, TRAM2, TRAP1, TRAPPC10, TRIB1, TRIB2, TRIB3, TRIL, TRIM23, TRIM25,
TRIM63, TRMT1, TRRAP, TSKU, TSLIG3A, TSR2, TSSK1B, TSSK2, TSSK3, TSSK4, TSSK6, TTLL12, TXK, TXN, TYR, TYRP1, UBE3C, ULK3, UPK2, USP18, USP25, USP33, USP41P, UTP25, UVRAG,
VASN, VCX, VCX2, VCX3A, VCX3B, VEZF1, VGLL4, VMP1, WDFY1, WDFY2, WDR12, WDR17, WDR18, WDR20, WDR33, WDR37, WDR38, WDR59, WDR77, WDR82, WEE1, WEE2, WIZ, WT1, WTIP,
WWC1, WWC2, WWTR1, XRRA1, YAP1, YWHAE, YWHAZ, YY1, YY2, ZBTB1, ZBTB10, ZBTB11, ZBTB12, ZBTB14, ZBTB16, ZBTB17, ZBTB18, ZBTB2, ZBTB20, ZBTB21, ZBTB22, ZBTB24, ZBTB25, ZBTB26, ZBTB3,
ZBTB32, ZBTB33, ZBTB34, ZBTB35, ZBTB37, ZBTB38, ZBTB39, ZBTB4, ZBTB40, ZBTB41, ZBTB42, ZBTB43, ZBTB44, ZBTB45, ZBTB46, ZBTB47, ZBTB48, ZBTB49, ZBTB5, ZBTB6, ZBTB7A, ZBTB7B, ZBTB7C, ZBTB8A, ZBTB8B,
ZBTB9, ZC3H3, ZCCHC14, ZDHHC7, ZFAT, ZFP1, ZFP14, ZFP2, ZFP28, ZFP3, ZFP30, ZFP36, ZFP36L1, ZFP36L2, ZFP37, ZFP42, ZFP57, ZFP62, ZFP64, ZFP69, ZFP69B, ZFP82, ZFP90, ZFP91, ZFP92,
ZFPM1, ZFPM2, ZFX, ZHX1, ZIC1, ZIC2, ZIC3, ZIC4, ZIC5, ZIK1, ZIM2, ZIM3, ZKSCAN1, ZKSCAN2, ZKSCAN3, ZKSCAN4, ZKSCAN5, ZKSCAN7, ZKSCAN8, ZNF10, ZNF100, ZNF101, ZNF106, ZNF107, ZNF112,
ZNF114, ZNF117, ZNF12, ZNF121, ZNF124, ZNF132, ZNF133, ZNF134, ZNF135, ZNF136, ZNF138, ZNF14, ZNF140, ZNF141, ZNF142, ZNF143, ZNF146, ZNF148, ZNF154, ZNF155, ZNF157, ZNF16, ZNF160, ZNF165, ZNF169,
ZNF17, ZNF174, ZNF175, ZNF177, ZNF18, ZNF180, ZNF181, ZNF182, ZNF184, ZNF189, ZNF19, ZNF195, ZNF197, ZNF2, ZNF20, ZNF200, ZNF202, ZNF205, ZNF207, ZNF208, ZNF211, ZNF212, ZNF213, ZNF214, ZNF215,
ZNF217, ZNF219, ZNF22, ZNF221, ZNF222, ZNF223, ZNF224, ZNF225, ZNF226, ZNF227, ZNF229, ZNF23, ZNF230, ZNF232, ZNF233, ZNF234, ZNF235, ZNF236, ZNF239, ZNF24, ZNF248, ZNF25, ZNF250, ZNF251, ZNF253,
ZNF254, ZNF256, ZNF257, ZNF26, ZNF260, ZNF263, ZNF264, ZNF266, ZNF267, ZNF268, ZNF273, ZNF274, ZNF275, ZNF276, ZNF28, ZNF280A, ZNF280B, ZNF280C, ZNF280D, ZNF281, ZNF282, ZNF283, ZNF284, ZNF285, ZNF286B,
ZNF287, ZNF292, ZNF296, ZNF3, ZNF30, ZNF300, ZNF302, ZNF304, ZNF311, ZNF316, ZNF317, ZNF319, ZNF32, ZNF320, ZNF321P, ZNF322, ZNF324, ZNF324B, ZNF329, ZNF331, ZNF333, ZNF334, ZNF335, ZNF337, ZNF33A,
ZNF33B, ZNF34, ZNF341, ZNF343, ZNF345, ZNF347, ZNF35, ZNF350, ZNF354A, ZNF354B, ZNF354C, ZNF358, ZNF362, ZNF366, ZNF367, ZNF37A, ZNF382, ZNF383, ZNF384, ZNF391, ZNF394, ZNF396, ZNF397, ZNF398, ZNF404,
ZNF407, ZNF408, ZNF41, ZNF410, ZNF414, ZNF415, ZNF416, ZNF417, ZNF418, ZNF419, ZNF420, ZNF423, ZNF425, ZNF426, ZNF429, ZNF43, ZNF430, ZNF431, ZNF432, ZNF433, ZNF436, ZNF438, ZNF439, ZNF44, ZNF440,
ZNF441, ZNF442, ZNF443, ZNF444, ZNF445, ZNF446, ZNF449, ZNF45, ZNF451, ZNF454, ZNF460, ZNF461, ZNF462, ZNF467, ZNF468, ZNF469, ZNF470, ZNF471, ZNF473, ZNF479, ZNF48, ZNF480, ZNF483, ZNF484, ZNF485,
ZNF486, ZNF487, ZNF488, ZNF490, ZNF491, ZNF492, ZNF493, ZNF496, ZNF497, ZNF500, ZNF501, ZNF502, ZNF506, ZNF507, ZNF510, ZNF512, ZNF512B, ZNF513, ZNF514, ZNF516, ZNF517, ZNF518A, ZNF518B, ZNF519, ZNF521,
ZNF524, ZNF525, ZNF526, ZNF527, ZNF528, ZNF529, ZNF530, ZNF532, ZNF534, ZNF536, ZNF540, ZNF541, ZNF543, ZNF544, ZNF546, ZNF547, ZNF548, ZNF549, ZNF550, ZNF551, ZNF552, ZNF554, ZNF555, ZNF556, ZNF557,
ZNF558, ZNF559, ZNF560, ZNF561, ZNF562, ZNF563, ZNF564, ZNF565, ZNF566, ZNF567, ZNF568, ZNF569, ZNF57, ZNF570, ZNF571, ZNF572, ZNF573, ZNF574, ZNF575, ZNF576, ZNF577, ZNF578, ZNF579, ZNF580, ZNF581,
ZNF582, ZNF583, ZNF584, ZNF585A, ZNF585B, ZNF586, ZNF587, ZNF587B, ZNF589, ZNF592, ZNF594, ZNF595, ZNF596, ZNF597, ZNF598, ZNF599, ZNF600, ZNF605, ZNF606, ZNF607, ZNF610, ZNF611, ZNF613, ZNF614, ZNF615,
ZNF616, ZNF618, ZNF619, ZNF620, ZNF621, ZNF623, ZNF624, ZNF625, ZNF626, ZNF627, ZNF628, ZNF629, ZNF630, ZNF639, ZNF641, ZNF644, ZNF646, ZNF648, ZNF649, ZNF652, ZNF653, ZNF654, ZNF655, ZNF658, ZNF66,
ZNF660, ZNF662, ZNF664, ZNF665, ZNF667, ZNF668, ZNF669, ZNF670, ZNF671, ZNF672, ZNF674, ZNF675, ZNF676, ZNF677, ZNF678, ZNF679, ZNF680, ZNF681, ZNF682, ZNF684, ZNF687, ZNF688, ZNF689, ZNF69, ZNF691,
ZNF692, ZNF695, ZNF696, ZNF697, ZNF699, ZNF7, ZNF70, ZNF700, ZNF701, ZNF705A, ZNF705B, ZNF705D, ZNF705G, ZNF707, ZNF708, ZNF71, ZNF710, ZNF711, ZNF713, ZNF714, ZNF716, ZNF717, ZNF718, ZNF721, ZNF724,
ZNF726, ZNF727, ZNF728, ZNF729, ZNF730, ZNF732, ZNF735, ZNF736, ZNF737, ZNF738, ZNF74, ZNF740, ZNF746, ZNF747, ZNF749, ZNF75A, ZNF75D, ZNF76, ZNF761, ZNF764, ZNF765, ZNF766, ZNF768, ZNF77, ZNF770,
ZNF771, ZNF772, ZNF773, ZNF774, ZNF775, ZNF776, ZNF777, ZNF778, ZNF780A, ZNF780B, ZNF781, ZNF782, ZNF783, ZNF784, ZNF785, ZNF786, ZNF787, ZNF788P, ZNF789, ZNF79, ZNF790, ZNF791, ZNF792, ZNF793, ZNF799,
ZNF8, ZNF80, ZNF800, ZNF805, ZNF808, ZNF81, ZNF812P, ZNF813, ZNF814, ZNF816, ZNF821, ZNF823, ZNF827, ZNF829, ZNF83, ZNF831, ZNF835, ZNF836, ZNF837, ZNF84, ZNF841, ZNF843, ZNF844, ZNF845, ZNF846,
ZNF85, ZNF850, ZNF852, ZNF853, ZNF860, ZNF862, ZNF865, ZNF875, ZNF878, ZNF879, ZNF880, ZNF891, ZNF90, ZNF91, ZNF92, ZNF93, ZNF98, ZNF99, ZP2, ZP4, ZSCAN1, ZSCAN10, ZSCAN12, ZSCAN16, ZSCAN18,
ZSCAN2, ZSCAN20, ZSCAN21, ZSCAN22, ZSCAN23, ZSCAN25, ZSCAN26, ZSCAN29, ZSCAN30, ZSCAN31, ZSCAN32, ZSCAN4, ZSCAN5A, ZSCAN5B, ZSCAN5C, ZSCAN5DP, ZSCAN9, ZXDA, ZXDB, ZXDC

Kinase: STK38 (serine/threonine kinase 38)
